SCF-dependent proteasomal ubiquitin-dependent protein catabolic process (GO:0031146)
Caenorhabditis elegans, WormEnrichr library Coexpression Predicted GO Biological Process 2018

Set type: genes predicted for the term from their co-expression with genes already linked to it

Genes (172):
nop-1 spd-2 sws-1 pzf-1 nfyc-1 orai-1 hpr-17 hop-1 edc-3 pink-1 swt-4 patr-1 ari-2 wapl-1 nrde-1 zhit-1 pelo-1 pir-1 zipt-11 rsa-1 cyb-2.2 meg-4 smu-1 zif-1 pqn-51
piga-1 C24F3.2 rbg-1 cdk-11.1 R05D3.8 spn-4 tbp-1 hyls-1 sac-2 ints-2 pafo-1 nuaf-7 cope-1 mec-15 Y55F3AM.9 gna-2 ndk-1 ari-1.4 gst-44 zfp-2 xbp-1 szy-4 cogc-6 pms-2 cic-1
usp-46 polk-1 F52C6.3 exo-1 swd-2.2 spsb-2 ztf-3 npp-16 dli-1 fan-1 cids-2 fntb-1 mel-26 exos-8 fem-3 Y34B4A.2 cpna-3 gut-2 gtf-2H2C tut-2 gon-14 ruvb-1 cee-1 vps-39 paqr-1
hrdl-1 ify-1 tag-30 vps-51 gphr-1 wht-2 madf-8 pcm-1 mes-6 C04B4.2 pash-1 C47E12.2 pak-2 dcap-2 pir-2 unc-69 sir-2.1 tag-124 orc-1 lag-1 eef-1G cdk-5 fsn-1 chn-1 meg-1
gen-1 syp-2 erl-1 fbf-1 inx-14 B0041.5 dvc-1 C55B6.1 T12C9.7 aap-1 cogc-8 cdk-8 rgs-10 sna-1 ntp-1 F40F8.1 ikke-1 ears-2 puf-6 ptr-2 tbg-1 nxf-2 ggtb-1 ncbp-1 cec-3
apc-10 spg-20 Y73B6BL.29 cgt-3 sun-1 snpc-1.1 trm-1 pfd-3 mex-6 tbc-3 aph-1 trpp-6 natc-1 mett-10 tsen-54 toca-2 fog-2 skpt-1 mom-2 chst-1 ctf-8 sqv-7 fem-1 rars-2 cel-1
cogc-2 eri-1 oma-2 gro-1 sip-1 usip-1 pgs-1 enu-3.3 imp-3 ani-3 lab-1 mtg-1 hira-1 R05D3.12 gst-32 meg-2 ani-2 mtcu-1 smn-1 sir-2.4 mans-4 ZK973.1
